decoy receptor complex
Rattus norvegicus, Gene Ontology annotations

A receptor complex that recognizes, binds and sequesters a specific receptor ligand to prevent it from binding to its regular receptor. May be soluble or membrane bound.

Identifier: GO:0140368
Parent terms: is a signaling receptor complex
Aspect: cellular component
Evidence codes: IBA biological aspect of ancestor; IEA electronic annotation; ISO sequence orthology

Genes annotated directly (5):
- Il22 (interleukin 22): part of, IEA; ISO
- Il22ra2 (interleukin 22 receptor subunit alpha 2): part of, ISO
- Il18bp (interleukin 18 binding protein): part of, IBA; IEA; ISO
- Il18 (interleukin 18): part of, ISO
- Tnfsf14 (TNF superfamily member 14): part of, IEA; ISO
